Set: TG(22:4(7Z,10Z,13Z,16Z)/22:0/18:3(9Z,12Z,15Z))
Species: Homo sapiens
Database: Harmonizome dataset HMDB Metabolites of Enzymes
Link: http://www.hmdb.ca/metabolites/HMDB54687
Set type: metabolite
Association: protein-metabolite associations by manual literature curation
Measurement: association by literature curation

Genes (34):
- APOA1 (apolipoprotein A1)
- APOA4 (apolipoprotein A4)
- APOA5 (apolipoprotein A5)
- APOB (apolipoprotein B)
- APOC3 (apolipoprotein C3)
- APOE (apolipoprotein E)
- CD36 (CD36 molecule (CD36 blood group))
- CEL (carboxyl ester lipase)
- CES1 (carboxylesterase 1)
- CETP (cholesteryl ester transfer protein)
- CPT1A (carnitine palmitoyltransferase 1A)
- CPT1B (carnitine palmitoyltransferase 1B)
- CPT2 (carnitine palmitoyltransferase 2)
- DGAT1 (diacylglycerol O-acyltransferase 1)
- DGAT2 (diacylglycerol O-acyltransferase 2)
- LIPA (lipase A, lysosomal acid type)
- LIPC (lipase C, hepatic type)
- LIPE (lipase E, hormone sensitive type)
- LIPF (lipase F, gastric type)
- LIPG (lipase G, endothelial type)
- LPL (lipoprotein lipase)
- MGLL (monoglyceride lipase)
- MOGAT1 (monoacylglycerol O-acyltransferase 1)
- MOGAT2 (monoacylglycerol O-acyltransferase 2)
- MOGAT3 (monoacylglycerol O-acyltransferase 3)
- MTTP (microsomal triglyceride transfer protein)
- P4HB (prolyl 4-hydroxylase subunit beta)
- PLB1 (phospholipase B1)
- PNLIP (pancreatic lipase)
- PNLIPRP1 (pancreatic lipase related protein 1)
- PNLIPRP2 (pancreatic lipase related protein 2 (gene/pseudogene))
- PNPLA3 (patatin like domain 3, 1-acylglycerol-3-phosphate O-acyltransferase)
- PNPLA4 (patatin like domain 4, phospholipase and triacylglycerol lipase)
- SLC27A1 (solute carrier family 27 member 1)
